Organism: Mus musculus
Source: Enrichr library Allen Brain Atlas
Set type: genes expressed above or below the brain average in a brain structure
Resource: http://www.brain-map.org/

Up-regulated or higher (301):
Crybb3, Slc13a3, Pdcd5, Samm50, Tmod4, Clvs2, Mustn1, Gdf15, Gbp6, C1ORF52, Ikzf4, Slc6a20b, Slc34a3, Dsp, Otop3, Hdac2, Barx1, Hephl1, C1ql2, Ephx3, Adgrf4, Sec24d, Krt39, Gys2, Mrc1,
Pdp1, Unc45b, Slc26a1, Dpy19l2, Icam2, Meox2, Gjb6, Slc29a1, Adcy7, Sh3bp5, Hes3, Cnot10, Sec31b, Slc22a13, Lrrc19, Il18r1, Lilra5, Atp2c1, Il10, Tomm6, Slc14a2, Irag1, Gon4l, Arhgap6, Cry1,
Cpa6, Septin10, Mad2l1, Mical2, Rras2, Shisal1, Uxt, Notch3, Psmc3, Ackr5, Zbtb20, Syce2, Hsf2bp, Pole, Tbc1d22a, Slc16a13, Hinfp, Tnfrsf25, Pkia, Shisa9, Itpka, Nid1, Bcl7a, Cnot3, Grxcr1,
Ggn, Fyco1, Nr2e3, Stxbp6, Col4a6, Abcc8, Reep2, Bpifb3, Slc25a45, Zfp580, Heca, Arcn1, Col1a1, Or51a7, Col1a2, Cnot6, Yme1l1, Edaradd, Slc15a1, Kmt5a, Fkbp5, Tanc1, Nop2, Nans, Rpl37,
Hdac1, Micall2, Mri1, Bcas1, Grid2ip, Ston1, Mcm6, Tmem82, Lcn2, Fcgr2b, Ccdc51, Syt9, Spats1, Chst11, Il12rb2, Dmrt1, Tor1b, Serpinb12, Pabpc5, Ripk2, Myom1, Tpo, Eif5a, Shmt2, Cel,
Pigh, Gpr33, Nck1, Agxt2, Nxnl2, Adamts14, Has1, Tox, Or52b2, Crlf1, C18ORF25, Slc7a11, Mnt, Prf1, Tcf7l2, Palld, Ddx4, Ccdc110, Map7d3, Ctsf, Pou4f2, Shc1, Il1rap, Dusp18, Slitrk6,
Tdo2, Prox2, Tmem41a, Bag4, ZNF362, KIF4A, Ptpn3, Krtdap, Bmpr1a, Cavin4, Ormdl1, Cip2a, Clmn, Nags, Rgs16, Tspo2, Plk5, Cops7b, Slc39a6, Rnase9, Cyp7b1, Adarb1, Ccdc85a, Kctd4, Or10a2,
Cxcl12, Myl9, Tcf12, Armc1, Phip, Lyz1, Dcakd, Slc10a6, Btc, Pm20d2, Dok7, Fam163b, Ccdc146, Garin5b, Prox1, Pea15a, Plekhg1, Zp3, Dpy19l4, Kirrel3, Il1f10, Lrig3, Vps18, Srgap1, Zmat4,
Ccdc117, Fkbp10, Fgfbp3, Usp36, Ndufs3, Txk, Spint4, Stk33, Cuzd1, Rab33b, Kif26b, Lztr1, Tgif2, Slc30a1, Tspoap1, CYP2C9, Thbs3, Dpys, Clec10a, Alx1, Tlr2, Plpp5, Cdh19, Lipf, Ehd1,
Thoc1, Socs4, Adam12, Gpr15, Zbtb6, Kcnc2, Serpinh1, Syde1, Tle1, Fgf21, Phex, Prdm5, Ppp2r5d, Myoc, Fam174a, Sema3f, Slc6a13, Ugt1a1, Zmat1, Glis3, Ankrd22, Rasl10a, Bzw1, Spon1, Nod2,
Gpc4, Rbpjl, Adra2b, Rev1, Dbndd2, KIAA0100, Tnfrsf18, Dkk1, Grp, Rpl18a, Chsy1, Serpinb13, Cdon, Rin1, Slc24a1, Sipa1l3, Vwa3b, Cp, Ppp1r3a, Ms4a8a, Nr1i3, Or4q3, Adgrf5, Ciita, Sema4a,
Fignl1, Wnt3a, Zfp804a, Ybey, Pfn4, Lct, C12ORF57, Ntng1, Ezh1, Erp27, Prkag3, Cd300a, Ntf3, Htatsf1, Zdhhc11, Pias2, Wipi1, Tspan32, Tnnt1, Or4d5, Zfand2b, Lgals4, Vcam1, Vtn, Fbxl21,
Cxcl5

Down-regulated or lower (300):
Aarsd1, Abhd2, Acacb, Actbl2, Adamtsl2, Adm, Akr1d1, Alpk2, Anapc13, Anks3, Apoc2, Apom, Arid3a, Arl6, Armcx5, Arpc2, Atg12, Atg16l1, Atg2a, Auh, Avl9, B3gat3, Bbox1, Bbs5, Bbs7,
Bean1, Bex3, Birc2, Birc5, Bloc1s1, Bpi, Bpnt2, Btk, C12ORF66, C15ORF57, C1ORF115, C1ORF74, C20ORF96, C22ORF23, C2ORF44, Calr3, Capn3, Casr, Cc2d1b, Ccdc122, Ccdc86, Cdc34, Cdca7, Cep295nl, Cept1,
Cetn3, Cfap68, Chaf1b, Chodl, Chst10, Cimap1c, Cimap1d, Clcc1, Cpne1, Cpne3, Cryba4, Crybg2, Cryz, Cspp1, Cul5, Cxcl16, Cyb561d2, Cyp24a1, Cyp26b1, Dand5, Dcaf10, Depdc7, Dgcr2, Dnajb14, Drc10,
Drc2, Ebi3, Ebna1bp2, Edem1, Eef1e1, Efhc2, Efhd2, Ehd2, Elovl6, Eppk1, Etfdh, Evx1, Exosc4, F10, Fabp3, Fads3, Fank1, Fastkd2, Fbxo44, Fggy, Fhl1, Fig4, Flrt1, Fosb, Fosl1,
Fut4, Galnt1, Galnt7, Gask1a, Gatad1, Ghrh, Gimap4, Gkap1, Golga5, Golgb1, Gpr55, Gpr6, Gpr75, Grhl2, Gtse1, Gucy1b1, Gys1, H13, H2ac15, Hacd1, Hck, Hectd3, Hmgxb3, Hoxb6, Hsd17b10,
Hsd3b2, Idua, Ifit1, Impa2, Ipo5, Irf8, Isg15, Itfg2, Itga10, Itga2b, Kcnq5, Kif5c, Klhl29, Krtcap2, Lin28b, Liph, Lrit1, Lrrc8d, Lsg1, Lsm10, Lsm3, Mael, MAGEA11, Med18, Megf8,
Mfsd12, Mgam, Mgarp, Minar1, Mkks, Mkrn3, Mmp7, Morn1, Mospd2, Mphosph9, Mrgprx2, Mrpl18, Mrpl37, Mrpl54, Mrpl9, Mrps2, Mrps23, Msh2, Myh14, Nagk, Nanos2, Nanp, Ncapg, Ndufa7, Nit2,
Nme2, Nme5, Noxo1, Tec, Nrbp1, Nsun6, Odf2l, Or1d2, Or52d1, Pak1ip1, Panx1, Pcmtd1, Pcnp, Pcyt1b, Pdcd6, Pfkfb3, Pigf, Phb1, Pla2g4a, Pla2g6, Plaat1, Plekhf2, Pmepa1, Pnma2, Pnpo,
Ppcdc, Ppih, Ppp1r2, Ppp2r2b, Prkab1, Prkar2a, Prkra, Rax, Prmt3, Prss50, Psmd13, Ptchd1, Ptprcap, Pudp, Ralb, Rassf2, Retreg1, Rfxank, Rhbdf1, Rhof, Riiad1, Rimklb, Riok1, Riox2, Ripk3, Ros1,
Rpl30, Rpp14, Rps6ka6, Rragc, Rrp12, RSPH3, Rtl5, Scamp3, Serac1, Sh3rf1, Sirt4, Sit1, Slc17a2, Slc25a31, Slc25a36, Slc33a1, Slc35a5, Slc38a7, Slc44a3, Slc7a5, Slit2, Snrnp35, Snrpd2, Snrpd3, Spata16,
Spcs2, Spef1, Stx17, Suox, Syce1, Tada2b, Tapbpl, TAS2R16, Tbc1d23, Tbrg4, Tcf15, Tcp11l1, Tigd2, Tlx2, Tmed3, Tmem117, Tmem185a, Tmem50a, Tmem65, Tnk1, Tnpo1, Traf5, Trarg1, Trmt11, Tspan15,
Txndc11, Txndc17, Ube2q2, Ubl5, Ubxn7, Umod, Uso1, Usp5, Usp9x, Veph1, Wdpcp, Wee2, Whrn, Wwp2, Xirp2, Yars2, Yes1, Zbtb1, Zfp385b, Zfp661, Zfp879, ZNF208, ZNF804B, Zswim3

Gene list: JcP contribution to LTL
